Organism: Homo sapiens
Source: Enrichr library PFOCR Pathways 2023
Set type: genes read from a pathway figure of a published paper
Resource: https://pfocr.wikipathways.org/

Genes (33):
ALOX5, CXADR, FGF2, GM10499, GM8909, H2-BL, H2-D1, H2-K1, H2-Q1, H2-Q10, H2-Q2, H2-Q4, H2-Q6, H2-Q7, HLA-A, HRH2, LILRA6, LILRB3, MMP28, MYLK, P2RY4, PIRA1, PIRA12, PIRA13, PIRA2,
PIRA6, PIRB, PPIA, SFTPC, THBS1, TIRAP, TNFSF15, VDR

Gene set: PMC6850916 F7
Study: PMC6850916
